Organism: Macaca mulatta
Source: Gene Ontology annotations
Aspect: molecular function
Evidence codes: IEA electronic annotation

Genes annotated directly (1):
- SIRT6 (sirtuin 6): enables, IEA

GO term: histone H3K56 deacetylase activity, NAD-dependent
Catalysis of the reaction: histone H3 N6-acetyl-L-lysine (position 56) + NAD+ + H2O = histone H3 L-lysine (position 56) + 2''-O-acetyl-ADP-D-ribose + nicotinamide. This reaction transfers an acetyl group attached to a lysine residue in H3K56 to NAD, producing nicotinamide.
Identifier: GO:0140765
Synonyms: NAD-dependent histone deacetylase activity (H3-K56 specific); NAD-dependent histone H3-K56 deacetylase activity; NAD-dependent histone H3K56 deacetylase activity
Parent terms: is a histone deacetylase activity, NAD-dependent; is a histone H3K deacetylase activity
